# SPCS3

Organism: Homo sapiens
Source: miEAA, NPInter mature

microRNAs (82):
hsa-miR-124-3p hsa-miR-1253 hsa-miR-1264 hsa-miR-127-3p hsa-miR-129-5p hsa-miR-1297 hsa-miR-1305 hsa-miR-141-3p hsa-miR-149-3p hsa-miR-154-3p hsa-miR-15b-3p hsa-miR-15b-5p hsa-miR-16-1-3p hsa-miR-16-2-3p hsa-miR-18a-3p hsa-miR-18b-5p hsa-miR-195-3p hsa-miR-203a-3p hsa-miR-204-5p hsa-miR-2052 hsa-miR-211-5p hsa-miR-2116-3p hsa-miR-26a-2-3p hsa-miR-26b-3p hsa-miR-29b-2-5p
hsa-miR-302a-3p hsa-miR-302b-3p hsa-miR-302c-3p hsa-miR-302d-3p hsa-miR-3119 hsa-miR-3142 hsa-miR-3145-3p hsa-miR-3147 hsa-miR-3163 hsa-miR-340-3p hsa-miR-340-5p hsa-miR-369-3p hsa-miR-371a-3p hsa-miR-373-3p hsa-miR-374b-3p hsa-miR-424-5p hsa-miR-4259 hsa-miR-4271 hsa-miR-4282 hsa-miR-4312 hsa-miR-4735-5p hsa-miR-487a-3p hsa-miR-493-5p hsa-miR-495-3p hsa-miR-497-3p
hsa-miR-503-3p hsa-miR-513a-3p hsa-miR-516b-3p hsa-miR-518a-3p hsa-miR-518c-3p hsa-miR-520a-3p hsa-miR-520b-3p hsa-miR-520c-3p hsa-miR-520d-3p hsa-miR-524-3p hsa-miR-527 hsa-miR-539-5p hsa-miR-548c-3p hsa-miR-548d-3p hsa-miR-548l hsa-miR-559 hsa-miR-561-3p hsa-miR-562 hsa-miR-576-3p hsa-miR-577 hsa-miR-582-3p hsa-miR-585-3p hsa-miR-599 hsa-miR-600 hsa-miR-607
hsa-miR-615-3p hsa-miR-646 hsa-miR-664a-3p hsa-miR-875-3p hsa-miR-885-3p hsa-miR-888-3p hsa-miR-944
